Organism: Homo sapiens
Source: ChEA3, ENCODE ChIP-seq library
Content: genes bound by the factor in one ENCODE ChIP-seq experiment

Putative targets (1690):
AANAT, AARS2, AASS, ABCA1, ABCA11P, ABCA17P, ABCB8, ABCG2, ABHD17A, ABHD4, ABHD8, ABLIM3, ABR, ABT1, ACAD10, ACAD9, ACADSB, ACBD5, ACER2, ACO1, ACOT13, ACOT8, ACOX1, ACOX3, ACP6,
ACSF3, ACTL6A, ACTR6, ADAD2, ADAR, ADAT2, ADAT3, ADGRF4, ADNP2, AGGF1, AGPAT4, AGPS, AGR2, AKIRIN2, AKT2, ALAD, ALDH1B1, ALDH4A1, ALDOA, ALDOC, ALG12, ALG13, ALG5, ALG8, ALKBH2,
ALS2, AMDHD2, AMZ2P1, ANAPC10, ANAPC11, ANKEF1, ANKRD13C-DT, ANKRD46, ANKZF1, ANO8, ANXA8L1, AP1AR, AP1M1, AP1S2, AP3M1, AP4B1, APBB2, APBB3, APC, API5, APIP, APLP2, APOO, APOOL, APRT,
APTX, AQR, ARB2A, AREL1, ARFGAP2, ARHGAP24, ARHGEF18, ARL5A, ARL8B, ARMC7, ARMCX5-GPRASP2, ARNT, ARPC1A, ARPC5, ARRDC2, ARV1, ASCC3, ASF1A, ASH2L, ASL, ASPM, ATF6, ATF7IP, ATG10, ATG14,
ATL3, ATM, ATP1A3, ATP5F1B, ATP5F1C, ATP5IF1, ATP5MC3, ATP5ME, ATP5MG, ATP5PO, ATP6V0B, ATP6V0D1, ATP6V0E1, ATP6V1C1, ATP6V1E1, ATP6V1F, ATP6V1H, ATR, ATRX, AUP1, AXIN2, B2M, B3GALT4, B4GALT1, B9D2,
BAK1, BBS1, BBS4, BBS5, BCAS2, BCAT2, BCKDK, BCL2L2, BCL2L2-PABPN1, BET1, BEX3, BIN3, BIRC3, BIVM, BLZF1, BRD9, BRF2, BRMS1, BRMS1L, BRWD1, BSCL2, BTBD10, BUB1, BUB1B, BYSL,
C1QL4, CAB39L, CABYR, CAHM, CALM1, CALM2, CANT1, CASP8, CASP8AP2, CASTOR1, CC2D1A, CC2D1B, CCAR1, CCDC12, CCDC137, CCDC138, CCDC148, CCDC159, CCDC24, CCDC25, CCDC28A, CCDC34, CCDC43, CCDC51, CCDC66,
CCDC7, CCDC71L, CCNA2, CCNJ, CCNO, CCP110, CCPG1, CCT3, CCT8, CCZ1, CCZ1B, CD109, CD274, CD2AP, CD59, CDADC1, CDC26, CDC37, CDC42, CDC42EP2, CDC50A, CDC5L, CDC6, CDCA5, CDK2,
CDK5RAP1, CDK5RAP3, CDKAL1, CEBPZ, CELF1, CENPC, CENPL, CENPW, CEP126, CEP152, CEP164, CEP20, CEP295, CEP41, CEP85, CES2, CETN3, CFAP184, CFAP263, CFAP36, CFAP43, CGGBP1, CGRRF1, CHCHD1, CHD6,
CHD8, CHERP, CHMP5, CHMP6, CHRFAM7A, CHRNB4, CHTOP, CHUK, CIAO3, CIAPIN1, CILK1, CINP, CKAP2L, CLASP2, CLCN3, CLCN7, CLDN1, CLEC16A, CLNS1A, CMAS, CMC1, CNDP2, CNIH4, CNNM3, CNPY4,
CNTLN, COA4, COA5, COASY, COMMD1, COMMD2, COMMD4, COPB1, COPB2, COPG2, COPS2, COPS7B, COPS9, COQ10B, COQ4, COQ5, COQ9, COX18, COX7C, CP, CPAP, CPEB3, CRBN, CREG1, CSNK1G1,
CSNK1G3, CST3, CSTF3, CTNNB1, CTNND1, CTNS, CTSC, CTU2, CUEDC1, CUL4A, CWC15, CWC25, CWF19L1, CYB5D1, CYB5R5, CYTOR, DBI, DBT, DCAF10, DCDC1, DCK, DCLRE1C, DCTN2, DCTN3, DCUN1D5,
DDA1, DDB1, DDIT3, DDOST, DDX19A, DDX19B, DDX24, DDX39A, DDX59, DDX6, DENND2C, DEPDC1, DEPDC1B, DFFA, DGCR6L, DHDDS, DHODH, DHX15, DHX34, DHX36, DHX37, DHX57, DIAPH3, DICER1-AS1, DIMT1,
DIS3L2, DKC1, DLD, DLGAP5, DLX1, DMAP1, DNAJA2, DNAJB9, DNAJC18, DNAJC19, DNAJC24, DNAJC30, DNAJC8, DNM1P46, DNMT3A, DNTTIP2, DOLK, DPH3, DPY19L3, DRAM1, DRC12, DRC4, DRG2, DSCC1, DSTYK,
DTD1, DUS2, DUSP18, DUSP23, DVL2, DXO, DYNC2H1, DYNC2I2, DYNLRB1, DYNLT3, DZANK1, E2F2, EBP, ECD, ECHS1, EDC3, EDC4, EDF1, EEF1B2, EFCAB6, EFCAB7, EFHC1, EHD1, EHD3, EI24,
EIF2AK1, EIF2B1, EIF2B3, EIF2S2, EIF3D, EIF3E, EIF3G, EIF3H, EIF3I, EIF3L, EIF3M, EIF4EBP2, EIF4EBP3, EIF4G2, EIF6, ELL2, ELMO2, ELOC, ELOVL1, ELOVL6, ELP1, EMC2, EMC3, EME2, EML3,
ENOPH1, ENOX2, ENTPD6, ENTREP3, ENY2, EPB41L2, EPG5, EPHA2, EPHA4, ERCC5, ERICH1, ERICH6, ERLEC1, ERLIN2, ERMP1, ERO1B, ESF1, ESPL1, ESS2, ETFDH, ETHE1, ETV1, EXD2, EXD3, EXOC2,
EXOC4, EXOC7, EXOSC2, EXOSC3, EXOSC6, EYA3, F7, FAAH, FADD, FAF1, FAHD2A, FAM114A2, FAM120B, FAM162A, FAM204A, FAM224A, FAM224B, FAM8A1, FANCD2, FARSB, FASTKD1, FASTKD3, FASTKD5, FBF1, FBXL13,
FBXL6, FBXL9P, FBXO21, FBXO24, FBXO30, FBXO34, FBXO4, FBXO43, FBXW11, FBXW9, FCF1, FDPS, FDX2, FEM1C, FGA, FGF14-IT1, FGF9, FH, FHIT, FHOD1, FKBP4, FKBP8, FLRT3, FOSL1, FOXJ1,
FOXRED2, FRA10AC1, FRG1, FRS2, FUCA1, FUNDC1, FYCO1, FYRD1, G2E3, GADD45A, GADD45GIP1, GALE, GALNT4, GALT, GANAB, GAR1, GART, GAS2L3, GATA6, GATC, GCA, GCC1, GCNT2, GDAP2, GEM,
GEMIN2, GEMIN5, GEMIN6, GET1, GET4, GFM1, GFM2, GGH, GGT7, GINS2, GIT2, GK5, GLE1, GLO1, GLOD4, GLRX3, GLYR1, GMFB, GMPS, GNA13, GNAI3, GNB1L, GNPTG, GOLGA1, GOLPH3,
GORASP1, GOSR1, GOT1, GPALPP1, GPAM, GPD1L, GPN3, GPR180, GPR63, GPS1, GPX2, GPX4, GRPEL2, GSTZ1, GTF2A2, GTF2B, GTF2H1, GTF2H2, GTPBP10, GTPBP4, GUCY1B1, GUF1, GUK1, GUSBP2, GUSBP4,
GYG1, H1-10, H1-10-AS1, H2AJ, H2AZ1, H2AZ2, H2BC10, H3C10, H3C11, H3C7, H4C13, H4C9, HACE1, HACL1, HAGH, HARS2, HAT1, HAUS1, HAUS2, HBS1L, HCFC2, HDAC3, HEATR5B, HERPUD2, HEY1,
HIBADH, HIF1AN, HIGD1A, HIGD2A, HILPDA, HINT1, HINT2, HINT3, HKDC1, HLA-E, HLTF, HM13, HMGN3, HMGXB4, HMOX1, HNRNPA3, HNRNPC, HNRNPH1, HNRNPH2, HOTAIRM1, HOXC9, HPS1, HPS4, HSCB, HSD17B10,
HSD17B11, HSD17B14, HSDL2, HSPA2, HSPB1, HTT-AS, HYCC1, HYKK, IARS1, IDH3B, IER3, IFI27L1, IFI6, IFNGR1, IFT140, IFT43, IFT81, IGHMBP2, IK, IL11, IL11RA, IL6R, IMMP1L, IMP3, INCENP,
INO80, INPP5B, INPP5K, INSIG1, INTS1, INTS12, INTS9, IP6K2, IPO11, IQCB1, IQCC, IRAG1-AS1, IRF1, IST1, ITGA5, ITPR1, ITPR2, JADE1, JAG2, JDP2, JMJD8, JRKL, KARS1, KAT2B, KAT8,
KBTBD7, KCTD21, KDELR2, KDM5A, KDM5B, KHK, KIAA1191, KIF11, KIF15, KIF18A, KIF18B, KIF20B, KIF4A, KIF5B, KIFBP, KLHL17, KLHL21, KLHL28, KLHL4, KLHL7, KPNA2, KPNA6, KRABD5, KRI1, KXD1,
KYAT1, L3MBTL2, LAMB1, LARP4, LARS2, LATS2, LCMT2, LDHD, LDLR, LEO1, LEPR, LETM1, LGMN, LIG4, LIN7C, LINC00114, LINC00115, LINC00410, LIPA, LIPT1, LMTK2, LNPK, LONP2, LOXL2, LRATD2,
LRIG3, LRPAP1, LRRC14, LRRC40, LRRC57, LRRC58, LRRC8A, LRRIQ1, LSM6, LSM7, LTN1, LUC7L3, LUZP1, LYAR, LYSMD1, LZTFL1, MACROD1, MAGOHB, MAGT1, MAP1LC3B, MAP2K4, MAPK14, MAPKAP1, MAPKBP1, MARCHF5,
MARCHF8, MARS1, MARS2, MAT2B, MBD2, MBIP, MBTPS1, MCAT, MCCC1, MCM6, MDFIC, MDH2, MDM4, ME1, MECR, MED1, MED10, MED17, MED18, MED21, MED23, MED27, MED30, MED31, MED8,
MELK, METTL22, METTL27, METTL2A, METTL3, MFAP1, MFAP3, MFGE8, MFN1, MIA2, MIDN, MIEF1, MIEN1, MIGA1, MIMS1, MINDY3, MIPEP, MIR100HG, MIR1181, MIR3917, MIR3928, MIR4435-1, MIR4435-2, MIR4519, MIR4521,
MIR4674, MIR564, MIR639, MIS18A, MIX23, MLF1, MMACHC, MMADHC, MMUT, MNAT1, MND1, MOGS, MOK, MORC3, MORC4, MPP1, MRE11, MRM2, MRM3, MRPL12, MRPL20, MRPL21, MRPL24, MRPL35, MRPL38,
MRPL39, MRPL50, MRPL9, MRPS10, MRPS14, MRPS2, MRPS21, MRPS23, MRPS24, MRPS25, MRPS31, MRPS9, MRS2, MRTO4, MSMO1, MSRB1, MSRB2, MTCH2, MTERF1, MTERF4, MTFR1L, MTHFR, MTHFSD, MTRF1, MTRF1L,
MTUS1, MYBL2, MYCBP, MYL12A, MYO5C, MYO9A, MYSM1, MZT1, NAA38, NADK2, NADSYN1, NAF1, NAGPA, NAP1L2, NAPB, NARS2, NAXD, NBEAL1, NBL1, NCAM1, NCAPH2, NCBP1, NCBP2, NCOA4, NCOA5,
NCOR1, NCSTN, NDUFA1, NDUFA2, NDUFA6, NDUFA7, NDUFA9, NDUFAB1, NDUFAF1, NDUFAF2, NDUFAF4, NDUFB6, NDUFB7, NDUFS6, NDUFV1, NDUFV2, NECAP2, NEIL2, NEIL3, NEK10, NEK9, NEMF, NET1, NEURL2, NFS1,
NFXL1, NFYB, NGLY1, NHLRC2, NHP2, NIFK, NIPA2, NKAP, NKAPP1, NKX2-5, NKX3-1, NLRP14, NME3, NME6, NME7, NOA1, NOB1, NOC2L, NOC3L, NOC4L, NOL6, NOL8, NOL9, NOLC1, NOM1,
NOP10, NOP53, NOP58, NPEPPS, NPHP1, NPHP3, NPHP3-ACAD11, NPHP4, NPM3, NR0B1, NR2C1, NR2C2AP, NRM, NSL1, NSMCE1, NSMCE2, NSUN5, NSUN5P2, NSUN6, NUBPL, NUDC, NUDCD3, NUDT1, NUDT16, NUF2,
NUFIP1, NUP107, NUP188, NUP43, NUP58, NUSAP1, OCIAD1, OFD1, OGG1, OLA1, OMA1, OPA1, ORC1, ORC3, ORMDL3, OSBP, OSBPL5, OSCP1, OSGEP, OSR2, OTUD6B, OXSM, P2RY2, P3H1, P4HTM,
PABPC1L, PABPC4, PACC1, PAFAH1B1, PAK5, PARG, PARL, PARP1, PASK, PBK, PCBP1, PCID2, PCIF1, PCLAF, PCMTD1, PCNA, PCNA-AS1, PDCD2, PDCD7, PDE4A, PDHB, PDIA3, PDIA5, PDP2, PDRG1,
PDSS2, PDZD11, PEBP1, PELI1, PER1, PET117, PEX11A, PEX11G, PEX12, PEX14, PEX19, PEX3, PFDN4, PFDN5, PGBD2, PGGT1B, PHAX, PHETA1, PHF20, PICK1, PIERCE2, PIGG, PIGH, PIGK, PIGL,
PIGT, PIGY, PIH1D1, PIH1D2, PIM3, PKIA, PKIG, PKMYT1, PLAUR, PLEKHG4, PLEKHM3, PLLP, PLPP3, PMAIP1, PMPCA, PMPCB, PMS2, POC1A, POFUT1, POFUT2, POGLUT2, POLD2, POLDIP2, POLE4, POLH,
POLK, POLL, POLQ, POLR1D, POLR1F, POLR2C, POLR2D, POLR2J4, POLR3D, POLR3H, POLRMT, POMT1, POMT2, POMZP3, PON2, POT1, PPFIBP1, PPID, PPIE, PPIF, PPIH, PPIL4, PPIP5K1, PPM1K, PPP1CB,
PPP1CC, PPP1R12B, PPP1R3B, PPP1R8, PPP4R2, PPP6C, PPWD1, PRAME, PRELID3A, PRELID3B, PRICKLE2, PRIM2, PRKAB1, PRMT3, PRMT7, PRMT9, PROSER1, PRPF18, PRPF38A, PRPF4, PRPF6, PRPSAP2, PRR14, PRRT3, PSEN1,
PSMA3, PSMA6, PSMB6, PSMB7, PSMC1, PSMD4, PSMD6, PSME1, PSME3IP1, PSMG4, PSPH, PSRC1, PTDSS2, PTGR2, PTGS2, PTK2B, PTTG1, PUF60, PURPL, PUS7, PUS7L, PXMP4, QARS, QRSL1, QTGAL,
QTRT1, R3HCC1, RAB11A, RAB14, RAB29, RAB39B, RAB3D, RAB8A, RABEPK, RABGAP1, RABGGTB, RABL2B, RABL3, RACGAP1, RAD21, RAD51AP2, RAD51C, RAD54B, RANBP6, RAP2C, RARS1, RBM19, RBM28, RBM4, RBM8A,
RBSN, RCC1, RCC1L, RCHY1, RDH14, RECQL, REEP5, RERE, RFC1, RFC2, RFC5, RFT1, RFX2, RGL2, RHBDF2, RHEBL1, RHOC, RIDA, RIF1, RNASEH2A, RNF10, RNF103, RNF113A, RNF141, RNF167,
RNF168, RNF216, RNF216P1, RNF25, RNF32, RNF4, RNFT2, RNU12, ROMO1, RP2, RPA2, RPAP2, RPGR, RPL10A, RPL11, RPL23AP7, RPL26L1, RPL29, RPL30, RPL31, RPL32, RPL36, RPL36AL, RPL38, RPL9,
RPN1, RPP14, RPRD1B, RPS15, RPS19BP1, RPS23, RPS24, RPS26, RPS27, RPS4Y1, RPS7, RPSA, RPTOR, RPUSD3, RPUSD4, RRM1, RRM2B, RRN3, RRP7A, RSBN1, RSL1D1, RSRC2, RTL8C, RUNDC3A, SAAL1,
SACK1D, SACS, SAMM50, SAP18, SAP30BP, SAP30L-AS1, SAR1B, SASH1, SASS6, SBNO2, SC5D, SCAND2P, SCARNA2, SCFD2, SCLT1, SCO1, SDAD1, SEC23IP, SEC63, SECISBP2L, SELENOK, SELENOO, SENP5, SEPTIN7P2, SERINC1,
SERP1, SETD4, SETD6, SETDB1, SEZ6, SF3A1, SF3A3, SF3B5, SFXN3, SGCE, SGO1, SH3RF2, SHCBP1, SHISA4, SHKBP1, SIGMAR1, SIRT2, SKA3, SKIC3, SKIC8, SKP1, SKP2, SLC11A2, SLC12A6, SLC19A3,
SLC25A16, SLC25A3, SLC25A37, SLC25A5, SLC25A5-AS1, SLC25A53, SLC2A1, SLC2A12, SLC30A5, SLC30A6, SLC30A9, SLC35A5, SLC35D1, SLC35D4, SLC35G1, SLC37A4, SLC45A4, SLC46A3, SLC52A2, SLC7A6OS, SLC9D1, SMAD5, SMARCAL1, SMU1, SMUG1,
SNAPC3, SNAPIN, SNF8, SNHG11, SNHG12, SNHG15, SNHG3, SNRNP200, SNRNP27, SNRNP48, SNRPB2, SNRPD1, SNRPD3, SNRPF, SNU13, SNX13, SNX14, SNX19, SNX2, SNX21, SNX3, SOD1, SOX4, SPA17, SPAG16,
SPAG8, SPATA20, SPC25, SPCS2, SPCS3, SPIN3, SPPL2B, SPRYD4, SPTLC1, SRP14, SRP19, SRP72, SRPK1, SRPRA, SRRM3, SRSF11, SRSF4, SRSF6, SSRP1, STAG3L2, STAG3L3, STAG3L4, STARD3NL, STEAP1, STK16,
STK38L, STMN1, STN1, STOM, STRAP, STX12, STX18, STX3, STXBP2, STXBP3, STXBP4, STYXL1, SUCLG1, SUMF2, SUMO1, SUPT20H, SUPT3H, SURF6, SWI5, SYCE2, SYCE3, SYNM, SYNRG, SYS1-DBNDD2, SYTL2,
TAB1, TACO1, TADA3, TAF11, TAF12, TAF13, TAF1A, TAF5, TAMM41, TARDBP, TASP1, TATDN3, TBC1D12, TBC1D14, TBC1D15, TBCA, TBCCD1, TBCE, TCEA1, TCTA, TCTN2, TECR, TEFM, TEKT3, TES,
TESC, TESMIN, TEX10, TFDP2, TFIP11, TFRC, TGDS, TGS1, THAP5, THAP6, THBS1, THOC1, THOC2, TIAL1, TIMM10B, TIMM17A, TIMM23, TIMM8B, TIMM9, TIMMDC1, TIMP1, TIPIN, TJAP1, TKFC, TKT,
TLN1, TM7SF2, TM7SF3, TMED7, TMED7-TICAM2, TMEM101, TMEM106B, TMEM120A, TMEM126A, TMEM129, TMEM147, TMEM14C, TMEM161A, TMEM167B, TMEM170A, TMEM184C, TMEM222, TMEM231, TMEM234, TMEM33, TMEM41A, TMEM41B, TMEM59, TMEM65, TMEM67,
TMEM69, TMF1, TMLHE, TMSB15B, TMT1B, TMUB1, TMX4, TNFRSF21, TOMM22, TOMM34, TOMM70, TONSL, TOR1A, TOR1AIP2, TOR1B, TPK1, TPP1, TPRKB, TRAF6, TRAIP, TRAM1, TRAP1, TRAPPC11, TRAPPC2, TRAPPC2L,
TRAPPC4, TRIAP1, TRIM37, TRIM4, TRIM44, TRIM52, TRIP13, TRIP4, TRIP6, TRMT1, TRMT2A, TRMT6, TRNT1, TROAP, TRUB1, TSFM, TSLIG3B, TSN, TSPAN3, TTC12, TTC21A, TTC21B, TTC23, TTC28-AS1, TTC31,
TTC39B, TTC4, TTC5, TTF1, TTK, TTLL4, TUBA1A, TUBB2A, TUBG2, TUBGCP3, TUBGCP5, TUSC2, TUT1, TXNDC12, TXNL1, TYW1B, TYW3, U2AF1, UBA6, UBALD1, UBAP1, UBASH3B, UBB, UBE2D2, UBE2J2,
UBE2L3, UBE2N, UBE2T, UBE2W, UBE4A, UBL7, UBLCP1, UBOX5, UBQLN2, UFSP2, UGGT1, UGGT2, UNC13B, UNC45A, UNC79, UPF3B, UPRT, UQCRFS1, URB2, URM1, USP2, UTP20, UTP25, UTP6, VAC14,
VAMP3, VCPKMT, VIRMA, VPS11, VPS33A, VPS33B, VPS36, VPS37B, VPS4B, VPS53, VPS72, VPS8, VTRNA1-3, VWA5A, WASH5P, WASH7P, WASHC2EP, WASHC5, WDFY1, WDPCP, WDR1, WDR17, WDR18, WDR24, WDR25,
WDR27, WDR48, WDR54, WRAP73, XPC, XPO5, XRCC5, XRCC6, XRRA1, XTBD1, XYLB, YIF1B, YIPF1, YIPF3, YIPF4, YY1, ZBED5, ZBED8L, ZBTB17, ZBTB3, ZBTB33, ZBTB40, ZBTB49, ZC3H10, ZC3H12A,
ZC3H13, ZC3H15, ZC3H7B, ZC3HAV1L, ZC3HC1, ZCCHC9, ZDHHC9, ZFAND1, ZFYVE1, ZKSCAN1, ZKSCAN3, ZKSCAN4, ZMAT4, ZMYM1, ZMYM2, ZNF112, ZNF121, ZNF124, ZNF138, ZNF140, ZNF143, ZNF148, ZNF155, ZNF16, ZNF17,
ZNF174, ZNF182, ZNF202, ZNF205, ZNF211, ZNF229, ZNF23, ZNF233, ZNF239, ZNF251, ZNF252P, ZNF254, ZNF267, ZNF268, ZNF271P, ZNF273, ZNF277, ZNF280A, ZNF283, ZNF286A, ZNF3, ZNF300, ZNF317, ZNF331, ZNF337,
ZNF350, ZNF394, ZNF397, ZNF408, ZNF417, ZNF418, ZNF419, ZNF430, ZNF44, ZNF443, ZNF45, ZNF451, ZNF461, ZNF48, ZNF484, ZNF490, ZNF517, ZNF519, ZNF530, ZNF552, ZNF564, ZNF566, ZNF572, ZNF573, ZNF576,
ZNF582, ZNF585A, ZNF585B, ZNF587, ZNF593, ZNF594, ZNF599, ZNF605, ZNF614, ZNF615, ZNF621, ZNF627, ZNF644, ZNF653, ZNF658, ZNF669, ZNF680, ZNF689, ZNF695, ZNF704, ZNF708, ZNF714, ZNF765, ZNF767P, ZNF771,
ZNF772, ZNF776, ZNF786, ZNF837, ZNF843, ZNF846, ZNF92, ZNG1A, ZNHIT2, ZRANB3, ZSCAN12, ZSCAN21, ZSCAN9, ZSWIM1, ZUP1

Experiment (factor, cell type, genome): SP1 A549 HG19
